Organism: Drosophila melanogaster
Source: Alliance of Genome Resources curated wild-type expression

Genes expressed here (20):
- Gr64b (Gustatory receptor 64b): (adult stage, in situ reporter) PMID:25702577
- trn (tartan): (third instar larval stage, immunohistochemistry) PMID:17655839
- fuss (fussel): (adult stage, immunohistochemistry) PMID:30730884
- B-H1 (BarH1): (prepupal stage, immunohistochemistry) PMID:17187773
- Gr64e (Gustatory receptor 64e): (adult stage, in situ reporter) PMID:25702577
- Gr61a (Gustatory receptor 61a): (adult stage, in situ reporter) PMID:25702577
- Gr43a (Gustatory receptor 43a): (adult stage, in situ reporter) PMID:25702577
- Gyc89Da (Guanylyl cyclase at 89Da): (adult stage, in situ reporter) PMID:21350862
- pain (painless): (adult stage, in situ reporter) PMID:17081265
- trh (trachealess): (prepupal stage, RNA in situ) PMID:17187773
- CadN (Cadherin-N): (third instar larval stage, immunohistochemistry) PMID:17187773
- B-H2 (BarH2): (third instar larval stage, immunohistochemistry) PMID:17655839
- Gr5a (Gustatory receptor 5a): (adult stage, in situ reporter) PMID:25702577
- Fas2 (Fasciclin 2): (third instar larval stage, immunohistochemistry) PMID:17655839
- Gr64f (Gustatory receptor 64f): (adult stage, in situ reporter) PMID:25702577
- Gr64c (Gustatory receptor 64c): (adult stage, in situ reporter) PMID:25702577
- Gyc89Db (Guanylyl cyclase at 89Db): (adult stage, in situ reporter) PMID:21350862
- caps (capricious): (third instar larval stage, in situ reporter) PMID:17655839
- ap (apterous): (prepupal stage, in situ reporter) PMID:22736244
- Gr64a (Gustatory receptor 64a): (adult stage, in situ reporter) PMID:25702577

Further genes annotated to more specific terms (28):
- Ir76b (Ionotropic receptor 76b)
- Ir56a (Ionotropic receptor 56a)
- Obp57e (Odorant-binding protein 57e)
- Obp57d (Odorant-binding protein 57d)
- Gr59d (Gustatory receptor 59d)
- Ir20a (Ionotropic receptor 20a)
- Gr8a (Gustatory receptor 8a)
- Gr28b (Gustatory receptor 28b)
- Ir56b (Ionotropic receptor 56b)
- Gr22c (Gustatory receptor 22c)
- Gr98d (Gustatory receptor 98d)
- Gr32a (Gustatory receptor 32a)
- Ir47a (Ionotropic receptor 47a)
- Gr58c (Gustatory receptor 58c)
- Gr93b (Gustatory receptor 93b)
- Gr22b (Gustatory receptor 22b)
- Gr66a (Gustatory receptor 66a)
- Gr33a (Gustatory receptor 33a)
- Gr59a (Gustatory receptor 59a)
- Gr39b (Gustatory receptor 39b)
- Gr39a (Gustatory receptor 39a)
- Ir62a (Ionotropic receptor 62a)
- Gr22d (Gustatory receptor 22d)
- Gr36a (Gustatory receptor 36a)
- Ir94h (Ionotropic receptor 94h)
- Gr28a (Gustatory receptor 28a)
- dsx (doublesex)
- Gr89a (Gustatory receptor 89a)

Structure: tarsal segment 5
Fifth, and most distal, segment of the tarsus.
Identifier: FBbt:00007595
Synonyms: fifth segment of the tarsus; fifth tarsal segment
Parent terms: is a tarsal segment
Child terms with annotated genes: prothoracic tarsal segment 5 (30); mesothoracic tarsal segment 5 (18); metathoracic tarsal segment 5 (19); prothoracic leg tarsal taste bristle 5b (2); prothoracic leg tarsal taste bristle 5s (2); mesothoracic leg tarsal taste bristle 5b (2); metathoracic leg tarsal taste bristle 5b (1)
